# ERBB2 (erb-b2 receptor tyrosine kinase 2)

Organism: Homo sapiens
Source: KEA3, BioGRID 2021 library
Content: binding partners from BioGRID

Interacting proteins (423):
ABCB5, ABL1, ABL2, ACP1, ACTB, ADGRB1, ADRB2, AIP, AKAP12, AKT1, ALDOA, ALDOC, ALK, ANKS1A, ANKS1B, ANXA6, AP2B1, AP3B2, APBB1, APBB3, APEX1, APLP1, ARF1, ARF5, ARNT,
ASRGL1, ATP1A1, ATP6AP1, ATP6V0C, AURKA, BAAT, BCAR1, BCAR3, BECN1, BIRC5, BLK, BLNK, BMX, BNIP1, BTC, CACYBP, CALM1, CAMK2G, CBL, CBLC, CBR1, CCDC180, CCDC88A, CCND2, CCT3,
CD44, CD79B, CD82, CDC25A, CDC37, CDH1, CDH2, CDK12, CDK4, CDK6, CDK8, CDKN2B, CDKN2C, CEND1, CFAP298, CFL1, CHEK2, CHN1, CISH, CKB, CLASP2, CLCN6, CLNK, CLTC, COL9A2,
COL9A3, CPNE3, CRIP2, CRK, CRKL, CSDE1, CSK, CTNNB1, CUL5, CXCL8, CYLC2, CYP17A1, DAB1, DDR1, DLG4, DOCK7, DOK1, DOK4, DOK6, DST, DTWD2, DUSP14, DUSP18, DUSP19, EEA1,
EEF1G, EGF, EGFR, ELF3, EPHA1, EPHA2, EPHA3, EPHA4, EPHA5, EPHB1, EPHB2, EPHB3, EPHB6, ERBB2, ERBB3, ERBB4, ERBIN, ERG28, ERRFI1, ESR1, ESRRB, EZR, FAM241B, FBP1, FBXO7,
FER, FES, FGFR1, FGFR2, FGFR3, FGFR4, FGR, FKBP1A, FKBP3, FKBP8, FLNB, FLT3, FLT4, FRAT2, FRS3, FZR1, GAB1, GABARAPL1, GABARAPL2, GAPDH, GLCE, GLIS2, GLRX3, GMPR2, GPM6B,
GPX1, GRAP2, GRB10, GRB14, GRB2, GRB7, GRIK5, GRK2, GRM1, GSN, HAVCR2, HAX1, HCK, HDAC6, HDLBP, HGF, HNRNPL, HPSE, HRAS, HSD17B3, HSH2D, HSP90AA1, HSP90AB1, HSP90B1, HSPA1A,
HSPA4, HSPA5, HSPA9, HSPD1, IARS1, IGF1R, IL13RA2, IL4R, IL6ST, ILF3, ILKAP, INPPL1, INSR, INSRR, IRF2BP2, IRS1, IRS4, ITGAV, ITGB1, ITK, ITPKA, ITPR1, JAK1, JAK2, JMJD4,
JUP, KCTD6, KDELR2, KLC1, KLK5, KPNB1, L1CAM, LATS2, LCK, LCP2, LGALS8, LMTK1, LPAR6, LPCAT4, LRIG1, LRIG3, LRRC7, LYN, LYPD3, MACROH2A1, MAP2K1, MAP2K3, MAP2K5, MAPK8IP1, MAPK8IP2,
MAS1, MATK, MCL1, MDH1, MEPCE, MERTK, MET, MPZL2, MSN, MST1R, MTCH1, MUC1, MUC4, MUCL1, MYC, MYO9A, NAALADL2, NAT2, NCK1, NCK2, NEFH, NF2, NINL, NRG1, NTRK1,
NTRK2, NTRK3, NUDT16L1, NXF1, ODF2L, OPCML, OSMR, PABPC1, PAK1, PC, PDCD11, PDGFRA, PDGFRB, PEBP1, PGAM1, PHF23, PICK1, PIK3CA, PIK3CB, PIK3R1, PIK3R2, PIK3R3, PIN1, PIN4, PLA2G2A,
PLCG1, PLCG2, POLD2, POLR1B, POU6F1, PPA1, PPM1A, PPM1F, PPP1R13B, PRDM14, PRDX5, PRKDC, PSAP, PSMA1, PSMC3, PSMC3IP, PSMD3, PTDSS1, PTGER3, PTGES3L-AARSD1, PTK2, PTK2B, PTK6, PTK7, PTPN11,
PTPN6, PTPRA, PTPRH, PTPRR, PTPRT, PTPRU, RAB5C, RAF1, RASA1, RASSF1, RBM15B, RDX, RET, RHBDD2, RHOBTB2, RIN1, RIN2, ROR2, RPRML, RRM2, RTN4, S100A11, SAFB2, SDC1, SELENOK,
SFRP4, SH2B1, SH2B2, SH2B3, SH2D1A, SH2D1B, SH2D2A, SH2D3A, SH2D3C, SH2D5, SH3BGRL, SH3BP2, SHB, SHC1, SHC2, SHC3, SHC4, SHD, SLA, SLA2, SLC7A4, SMAD1, SMIM20, SMPD4, SNAP91,
SOCS1, SOCS3, SOCS5, SOCS6, SPP1, SRC, SRPK1, SSH1, STAP1, STAT1, STAT3, STIP1, STK11, STK24, STMN1, STMN2, STUB1, STYK1, STYX, SUPT6H, SURF4, SYK, SYNM, TCEAL2, TEC,
TEK, TFRC, TGFA, TGFB1, TGFBR2, THRSP, TK1, TLN1, TMA7, TMEM134, TMEM230, TNPO1, TNS1, TNS2, TNS3, TOP1, TP53, TRIM66, TRIP6, TRMO, TSEN15, TTC9B, TTYH2, TVP23B, TXK,
TXN, TYMP, TYRO3, USP2, UTP18, VAPA, VAPB, VAV1, VAV2, VAV3, VIRMA, VSIG4, XPO1, YES1, YWHAZ, ZAP70, ZFAND1, ZMAT2, ZMYND8, ZNF189, ZNF280C, ZNF532, ZNF622
